microRNA set: NISCH
Species: Homo sapiens
Database: miEAA, miRTarBase mature

microRNAs (2):
- hsa-miR-16-5p
- hsa-miR-455-3p
